Organism: Mus musculus
Source: Enrichr library KOMP2 Mouse Phenotypes 2022
Set type: genes associated with a phenotype
Resource: https://www.mousephenotype.org/

Genes (24):
Zbtb16, Ccdc124, Fmo5, Grik5, Tnfrsf11b, Serping1, Hectd3, Pdcd6ip, Msi2, Rtn4rl2, Tle3, Dagla, Id3, Dusp8, Gpc1, Sbf1, Chsy1, Ubqln4, Sox4, Nav1, Cd36, Arhgef2, Mapk6, Lhcgr

Gene set: Decreased Brain Size (MP:0000774)
